# Abnormalities, Multiple

Organism: Homo sapiens
Source: Harmonizome dataset CTD Gene-Disease Associations
Set type: disease
Association: gene-disease associations by manual literature curation
Measurement: association by literature curation

Genes (2251):
SETBP1 AFF4 TP63 GPER1 GSK3B NRXN1 LEFTY2 FGFR2 CTNNB1 CECR PTEN POLD1 CHUK CASP3 TNF TKT BCL2 CCND1 CAT MAPK1 BAX IGF1 MMP13 CYCS MAPK3
TAF1D PARP1 CDH1 CASP8 PTGS2 FADS2 AR KRT8 CYP1A1 MSMO1 IL4 EGR1 SQSTM1 PPARG IFNG ATPAF1 KRT19 ABCB1 CCZ1 HSPA8 SNCA C1QTNF4 PGR HMGCS1 MCL1
HECA ESR1 BMP4 NFKB1 SCARB1 SPP1 MYC COL1A2 BCL2L1 HSPB1 CASP9 LHB GLUL CCNE1 AHR CDKN1B NR3C1 PITX2 GAP43 NR1I3 CYP26A1 RB1 COCH GRWD1 CYP1B1
UGT2B28 SLC25A37 ECI1 KIDINS220 IDI1 LGMN CTSL DUSP1 HSPB6 GATM ABCG2 GSTP1 EFNB3 THRB PRDX2 FOS DCT GADD45A VEGFA LMNB1 PCDH7 CXCL8 CYP17A1 EGFR SOD2
ACAA2 CBS CCNA2 IDS IGFBP3 HSPD1 GCLM CDX4 CDH11 ID3 CDK2 GSTO1 MAPK8 UCHL1 SLC7A11 HSPA4 CYP51A1 NR2F1 NQO1 TMED5 RBM12 BDNF SHH CCND3 CRABP2
UNG PRSS23 GPX3 NEFL PLPP2 EBP ACADVL LCK IL6 BHLHE40 RND1 ENDOD1 CYP3A4 CEBPB DNAJB9 NRP1 UGT2B17 TP53 MEX3B NUP58 ACADM NR1I2 CCL2 CDH2 HSP90AB1
PHLDA1 ICAM1 JUN PPARA SLC8B1 DNAJB1 RHOB TYW5 PDE5A FTCD ALCAM NRTN FGFR1 DDIT4 TAGLN POR ADARB1 FZD4 IL10RB EFNB1 AIFM1 DHFR PPM1H ALDH9A1 ALDH6A1
CP RELA ACAT2 HDAC3 BID PDHX MTHFD2L GDF10 TCF4 TYMS GSTA2 ALB LRP6 MSRB3 CTSC PDIA4 ASS1 MAFF LDHA CDCA7 PRKCE NRP2 PGM1 ATF3 TPM3
UNC13B LYSMD2 AKT1 RBPMS RARA BBC3 GSTM2 KRT18 SHMT1 PDLIM1 DKK1 EZR UGT1A1 PEX3 CYP1A2 GATA3 SCD APOB LAMC1 CDKN1A HMOX1 CYP2C9 FAS AXIN2 ENPP1
ZHX2 ANXA11 CRYBB1 STXBP4 CREB1 IER3 ROCK2 GPX1 RRM2 FASTKD4 DVL1 CHKA JAK1 FUS SLC5A5 CALD1 PHEX GAPDH DPPA4 TOP2A H1-0 TUBA4A FABP5 FCSK PPP2R5C
APOE MAP1B APOC1 NQO2 TGFB2 DHCR24 IL1B CLU TLCD1 MAOA HSP90B1 CDC25B OGFRL1 RPIA ALDH8A1 NEAT1 TNFRSF19 DDIT3 IKBKB NCOA3 HDAC1 NEFH UBE2I DTX4 PAIP1
F3 TTR GAD1 GSN CYP2E1 XBP1 CYP26B1 RARG SELENOP ODC1 WDR43 GEM INSIG2 SEC24D TENT5C OCLN MAPT CTCF FILIP1L ENAH ID2 CD47 NAMPT CDK4 HOXB4
NR2F2 CD81 RHOBTB3 THRA SLC40A1 LPP F2RL1 GABRB3 CXCL10 SCN1A LYN PRPH PXMP2 PAX3 CXXC5 NCALD SOCS1 ELL CBLN1 ENY2 SC5D PHLDA3 HSPA5 LGR4 CCNE2
MAT2A MDH1 HSP90AA1 COL1A1 TNFRSF10B FHL1 ALDH2 PLP1 TARS1 TPM1 NIT2 FBXL3 EGR3 BLVRB ACSL4 FDFT1 SULT2A1 NR1H4 SORBS2 PGM3 CSTF3 DBT FGF8 PAK2 MAFB
EGR2 CPEB2 PPP1R3B PLXNA2 IGFBP5 PWP2 CASD1 RIMS2 ESYT2 HDGFL3 DRD2 RND3 MCM7 TXNRD1 RPSA ACSL3 GSTM1 SPARC PLA2G12A RASL11B UBE2D2 TFDP2 GALE DDX21 WWTR1
PCNA NFYB FN1 PKP2 CLIP1 SMARCA2 JPT2 GLOD4 DHPS UBIAD1 PTPRB CNPY2 MAPK14 MYCN EIF5 RGS4 GLRX CCNF CALR NOG KCNK1 DDX5 DPYSL3 TGFBR2 RHOQ
ARHGEF7 PNPLA3 CHAC1 ACTG1 BNIP3 SLC1A3 LDLR RGS2 GRIN1 KCTD14 RAB3IP QARS ADCY7 USP53 STAT3 EFNA1 PRKCA PKM CBX5 RARRES1 DDR1 SOD1 EMP2 ITGB1 S100A10
CDC20 PDE11A CBX2 TAGLN3 PRSS35 IL2 PKDCC RBM47 RAD50 EMP1 TM7SF2 TFAP2A ASL RHOU PLCB1 THBS1 SLC1A1 FSHB ADM PTGER4 IL10 KLF5 FYN RPA2 DSP
DSC2 NASP MEF2A PSMC3IP TBC1D8B MYBPC3 WDR18 MRM3 AIP OLA1 PRR16 STYX CCN2 ACAA1 ABL1 PLPP3 BCL2L11 CYP11A1 IFI30 MBNL2 ARHGDIB ACSL1 BHMT AAAS EPB41L3
EYA2 GREM2 OSBPL8 RAB3C ACO1 RCSD1 SOCS2 ARHGAP6 ANGPTL4 ENPEP SIGMAR1 CLDN1 GJA1 TAGLN2 DAPK1 PER2 FGFR3 IDH1 MCM3 DNM1 LIN7B SH3GL3 PBX3 MAPRE3 MGST1
XDH VIM ECH1 MARCKS AFP RAD51C AMACR PGRMC1 PDK1 MAP2K6 CX3CL1 MSH2 TFRC EBPL RHEBL1 GNG4 QKI DEPDC7 HACD1 C1QTNF5 CNKSR3 UCHL3 AGFG1 MFAP3L TRIM14
HSPA1B ME1 FST MCM5 FAM131B TENM1 PLPPR4 BIRC5 CASP7 PDLIM7 DNAJA1 PIK3CA PIM1 XIAP FASTK PURB ING3 AHSG TPD52L1 TXNL1 TPD52 PPARGC1A CYP7B1 VLDLR SLC11A2
NUPR1 SGK1 PPIF IER5 ZBTB16 CDKN3 STAR PCK1 FKBP14 PNPO MTRR IFT25 SLC30A10 CELSR1 PLSCR1 GAD2 ACHE CCND2 ZNF276 RAB33A COL21A1 ACKR3 EHHADH RTN1 PSMD13
DDHD1 CDC42SE1 ACIN1 SLC30A7 SEPTIN9 RALGPS2 APLP1 CTSB HSPA1A SP1 CHEK1 LAMP2 ARRB2 TOB1 RBBP4 HES1 CREM ATF4 SLC1A2 TESC TNKS2 MAP6 GUCY1B1 FOXO1 SLC43A1
IGF2BP3 TOMM70 FBLN1 MFAP2 MBNL3 SRM TMEM97 PTPRA RERG KAT6B CPT1A ATM ATF2 ALDOA CCNB1 PAWR SNAI2 TMEM9B PMAIP1 PCYT1B CRTC3 LINGO2 PDGFRA CD44 GPC4
ATL2 MYCBP ST3GAL4 DAAM1 IFRD1 ARG2 KRT5 HHEX ITPR1 ABCC2 IGF1R ACTA2 MCM2 DHCR7 CIDEA HMGA2 GNAI2 PTGS1 HPGD RNASET2 TCEA3 RPL37 B3GNT2 DSG2 FA2H
SMARCA5 HAS2 POSTN EMC6 CRYBA4 ATPSCKMT GSTZ1 GAMT HSD17B7 TFPI2 DUSP10 MVP HTRA1 NFIA EOMES N4BP2L2 YBX1 CNBP TENM3 CDKN1C CNN2 SEMA6A MLLT3 KDM4B SPRY1
PGK1 ARRDC4 CXCL12 AURKB PAH MFGE8 NHERF1 NFAT5 UBTF ST8SIA4 JDP2 CRIM1 CLIP4 GPM6B SEPHS1 RFC3 TNNI3 TFPI ALAS1 SLC16A1 EPHX1 PDIA3 AK4 MAFG TMEM69
INO80C XKR5 SLITRK5 MARVELD2 ACTL6A TMEM255A CTH SERPINE1 NIPBL ARHGAP26 NPTX2 BACH2 MEF2D ZMYND8 CLDN11 CEBPG ECHS1 EIF5A ABAT CSF1R PHLDA2 MMP10 KLHL24 ATF5 RRAD
RCAN1 LGR5 ELOVL1 EFEMP2 NR4A1 TDRD7 NDUFS8 PTER FRMD4B IL1R1 FABP7 TRIB1 SLC3A2 IRF1 FBXO16 ANKRD6 KCNK6 TOMM40L B3GNT7 IL1A COL23A1 EGLN3 UPP1 IFIT3 CYP3A7
LEF1 DECR1 CDC42EP3 MSI2 SFXN2 TAF9B GPX7 RARB G6PC1 PRNP DUT LPIN1 WNT5A CREBBP LIMCH1 ARL4C MYO1E FBXO9 PPARD GAS2 MAP7 TENT5A RIT1 WNT4 VCL
YWHAZ NDRG2 DNAJC3 DUSP4 PIK3R1 EDN1 RORA POU5F1 MEF2C HELLS CKM TGIF1 USP11 COL2A1 CD1D ELP4 WASF1 PARD3 DHRS9 PRDM1 MLLT11 XPO1 ABCA5 TSHZ1 PRICKLE1
CEBPD HSPA9 SLC27A2 SRC CDK1 PROS1 PER1 HSPH1 NRF1 CPEB4 ARHGAP29 CPD STARD4 LHFPL6 AACS ARF6 GALM MBNL1 DHRS3 ITGA6 RBP4 AOX1 KITLG SFPQ NCAN
COL9A1 TSN SIX3 DOLK CNOT3 SHANK2 COX6A1 DLL1 RABGGTB TMEM158 TIPIN VAMP8 NUDT4 ARHGEF3 PSME4 THBS4 RAD51 S100A8 TNFRSF11B CDKN2A ERRFI1 MET GPX2 AGPAT3 PROX1
KCTD12 HOPX UBE2H CABLES1 H1-10 LAMA2 BST2 NEDD9 NEFM CFL1 IFIT1 RHOA EPHX2 JUNB CYP19A1 ARNT RABL3 TUBB TUBB3 HSPB8 PCDH8 RTN2 DNM3 SLC38A4 MID1IP1
ATOH8 CDC7 RPS10 H2AX APOA1 PON1 STIP1 ANXA5 ANXA4 UGCG G6PD BAD ABCC3 GNG11 GAS5 DACT1 MTHFD1L NUDT7 LIMA1 SYNJ2 ELOVL3 MAP2 SMAD7 NME1 GADD45B
TIMP1 PRDX1 SNX3 GNPAT PPP1R7 SNCAIP MAGEE1 ESRP1 RAB39B DHRS7B ABI3BP ABHD15 MEGF10 ACY1 NANOG DAPK3 CBR4 MYOZ2 TCF3 KLKB1 UGP2 ELOVL2 SULF1 CACNA1A PCOLCE
PTPRO IRF6 RCAN2 ASNS NTF3 RXRG STC2 SOX9 UGDH AKT2 PDIA6 EIF4E CD9 CCN1 NBL1 NSD2 RECK OLFM1 ZNF518A IGF2 TXNIP NMRK2 TMPO CPT1B DNMT3B
CCNB2 WNT6 COL9A2 RPP40 CNKSR2 FLNB PKNOX2 TNFRSF18 GSC CHCHD2 RBPMS2 AFMID RBM43 ARMC8 FBP2 FBLN2 MFAP4 GART SLC16A10 RANBP1 DLC1 CDC25A SLC20A1 DUSP5 IL33R
AKR1A1 FDX1 ST13 PPP1R15A COL3A1 SDS BIN1 AK3 EIF3A SP3 FSCN1 MTHFD1 GLI2 EDNRB INSIG1 IRS2 GSR RWDD2B MAPK15 QRSL1 TPRA1 LRRN1 ERCC8 SEC22A TSHZ3
BRCA1 RAB25 OPRM1 PPP1R13L PCDH19 NIFK MED30 GALNT18 HERPUD2 NCBP1 NPNT CCNT1 PACSIN3 SESN2 ALDH1A1 MYLK TGFBR1 SAT1 LRAT MXI1 ABHD4 NET1 ST3GAL5 AGO2 ARPC1B
GRN SLC30A1 SERPINH1 EIF4EBP1 MDM2 EIF3B TGFB1 YWHAH SYNE1 CH25H CARS1 SPSB1 S100B PSAT1 AGA PTP4A1 STMN3 MANSC1 LRATD1 SETD6 KMT5B UBASH3B PARD6B MDFIC PRPF31
SNRPE SIN3A NOP16 HSPA12A HPS3 BASP1 ELL2 PBX1 H2BC21 EIF1 PSMC3 NAB2 MT-CO2 APLP2 RNF166 HSD17B4 DNAJB4 RFESD LIX1 SOX1 ANKRD37 SORBS1 STOM NID1 STAT5B
HIGD1A FBN2 ETV5 TTC3 IVD CDK5 CCNL1 GSTA1 ENO1 RABGEF1 CYP4F3 VCAM1 MYH4 RCAN3 CHM EVA1A RND2 TSPAN33 REEP1 DHTKD1 TENM4 FMN2 FAM3C CADPS SRPX2
FAR2 SEMA3E ASB9 GLDC YWHAQ FSTL1 KRT7 ARL6IP5 RRAS2 MAP3K6 TRIB3 SERPINB2 RGS3 COL12A1 HYOU1 DPYSL2 EIF4G1 KPNB1 CELF2 RETSAT GSTM3 ANXA3 TNC TSPO SERPINA1
LHX8 STIM1 TMED4 MED17 SCG3 SYNPO2 RTN4RL1 ANKH FAM110C NDUFA9 VRK2 CFL2 LRP11 MOB3B ANKRD28 HSF1 ACTB H3-4 THRSP TGFB3 KMT2A DCXR ISYNA1 KLF9 PTPRD
SORL1 ZBTB20 UGT1A6 OPRK1 ENC1 PLK2 FBRS GFRA1 PSME1 LY6E TPT1 DST BAMBI LOXL2 NOCT EIF4A1 C9 MTPN GTF2A1 PLS1 HUS1 CDH23 JCAD AMFR TULP3
ATP6V0D1 CENPQ CHDH TNFAIP1 FAM184A MED14 LMO2 SOX6 PIK3AP1 CGNL1 NLN TSHB SMAD2 NTRK2 CKB RFC4 MYLIP TUBB2B CYB5B SPRY2 PEX11A RAB31 APP KLF4 ELOVL6
PAFAH1B1 HSD17B10 RPS6KA1 IFITM1 SRSF2 GINS2 TIA1 APOA4 PLIN2 MLF1 PTGFRN CTSD PLCL2 CHD9 SPRR1B AIF1L GCLC MLLT10 RYR3 SYT4 SERINC5 NFS1 SAR1B RHOJ LARP7
RO60 RAB13 NANOS1 BCAP29 IGFBP7 BACH1 SOX17 RGS5 SLC7A2 PA2G4 CYP7A1 CITED2 LSS BCLAF1 BTG3 MTUS1 ADK ELF3 USP2 IDH3G HSPBAP1 VPS13B MCCC1 TMEM50B STK38L
GLRX2 ULK2 FNDC5 RORB NEB KMT2E GGCX CETN3 KBTBD11 GNPDA1 MTF2 NMNAT2 SAXO6 RTN4IP1 GRHL1 PRDX6 SLC10A1 CAMK2D ACSL5 PDXK IL13RA1 NPR3 TNS1 SIKE1 IFFO2
MCM6 LINC00261 EIF2AK3 NR5A1 PSMB3 GABBR1 FAT1 BARD1 PRKAA2 HS6ST2 HNRNPD SH3YL1 B3GNT5 CPSF6 MED13 MEOX1 HAPLN1 ABHD11 NTN4 GAB2 JPH1 IRF2BP2 TRPM8 FAM110B SPR
GNG12 GFAP PRICKLE2 DIXDC1 ZC3H11A TANC1 KIFAP3 NOTCH1 HSPE1 GPX4 ACTG2 EPHA2 COL5A2 FBXO5 WIPI1 ABCC4 MBP INHBA CYB5A FMO1 MRPL19 HNRNPC SULF2 BAG1 POU3F1
MAGED1 RPS6KA3 FOXA2 PCDH18 ARHGAP24 CUX2 PPP4R3B PEX13 ADI1 F2R SLC2A3 TNN PLTP CAMK2B MARCHF11 CPE SMOX EFNB2 ZNF48 ZNF117 LAGE3 NR4A2 GNAS FKBP5 ZCCHC17
SORCS1 ZNF532 PLEKHJ1 STARD3NL CRTAC1 RNF217 RPS9 GBX2 BCO1 GABRP RYBP ZIC1 GCNT1 TMC5 WNT10B PSAP TMCC1 CLPX TRIM25 CDH8 UCHL5 LPGAT1 EIF1AX WLS PJA2
ERMP1 SNRPA1 MYO7A ISOC1 PDE9A BAZ2B S100P TNFSF9 SERPINF1 SLC39A8 PSMC5 BACE1 ADD3 OAT RXRA INS STAT6 BMAL1 ABL2 FZD8 MEIS1 FZD6 BMP2K SGCB CEP57
GNAL SEC23A PEX2 SEMA4A ANAPC5 FLRT3 TLE5 LRRN3 CLIC5 TCF21 RPRM TMEM45A MYL6 RUVBL2 LFNG PEX19 EHD2 ZCCHC7 ITGA2 SYNCRIP TPX2 H1-2 HBP1 IFNGR1 ALAS2
GRIA3 MXD1 KIF1B NUCLEOLIN SLC1A4 GADD45G TJP1 LOX SLC17A5 MANEA SP5 EFNA3 THOP1 RHPN2 SEPTIN4 COL13A1 UBE2J1 SAMD4A UQCR11 NIPSNAP1 RBM33 NAA15 SGPP1 COBL TSPAN5
MCTP2 FAM89B SNAP91 COL6A1 ZNF423 APOD PDGFA MIF ALDH3A2 MCAT MYBL2 PCLO ZDHHC12 STYK1 TBC1D30 FLAD1 GSTT1 ATP7A HK1 DDAH1 SORD ARHGDIA RBL1 HCRT EIF4G3
SEL1L3 KDM2B SLC32A1 SALL1 PALMD EEF1B2 NPR2 INTS6 CTPS2 SGK3 SLC16A2 MED13L TSPAN4 TMEM106B SATB2 DOCK9 RHBDF2 LMO4 CDK6 ENO3 IKBKG PFKP MMP9 MAP2K1 HBEGF
MKI67 SLC2A1 CXCL1 BIK SPC25 TUSC3 RAB23 LZTFL1 TNFRSF14 FOXN3 THNSL2 CLN8 CREB5 PBX2 SLC44A1 STK4 EML4 SIX1 ARL5B TLE1 FAIM AP1S2 GABPA RBM5 MN1
SHARPIN FHL2 INTS12 MMP2 SYAP1 FGF1 EIF1B ARG1 LIN52 C1orf21 SGPP2 PNMA2 SFT2D2 ELOVL4 DENND2A NR2C2AP COLGALT2 DACH2 ABRAXAS1 EXO1 RBBP7 WIF1 GTF2H5 ITM2B PLA2G4A
GRIK2 CORO2A LAMC2 PDIA5 CD40 VCAN CHST15 RBM24 SH3GLB1 ZMIZ1 SCLY ROBO2 PGAP2 BNIP2 SRI PALM2AKAP2 MBD2 SEPTIN11 CDC25C FEN1 IL18 PLAT SULT1A1 TIMP3 PRKCB
MEIS2 TMED9 IRX3 MYO10 BMP5 PGAM2 DMGDH USP9X LHX2 PLD3 DOCK8 EPHA4 SPRED2 MYBBP1A ROR1 NOS2 SDHC KHK MAP3K4 PALS2 ELK3 TPBG EPS8L2 PTX3 TRIO
GCAT BCKDHB PAPOLA HAT1 SYP CYP2C19 HSD11B2 APAF1 CCDC174 ITGA5 PPP3CA SLC31A1 MTHFD2 ETS1 NES ISLR2 EPYC PNPLA4 PLEKHA8 SLITRK1 ZPR1 OBSCN RBM26 CCNYL1 ANTKMT
RNF150 NDUFS3 NFKBIA PSMD11 HIGD2A LRP4 SLAIN2 RBFOX1 TTYH1 NPAS2 LRIG1 FAM169A GFPT1 KCNB1 LYPD6B AGL PSME3 AMIGO2 PELO APEX1 NFE2L3 ARHGAP5 FAM162A CDV3 E2F8
GLS GATA6 PIR ZFAND2A TGFA PTPN2 PCYOX1 SYT1 PMS1 IRX5 PRDM2 NME7 PDLIM5 PTPRN RTKN PLEKHA6 LNPEP RIN2 SLC31A2 EFHD2 ARPP19 BAIAP2L1 DDX6 ITPKA ZFAND5
BCAT2 G2E3 GOSR2 MATR3 CHRNE ELF1 SF3B1 MYO5B CFD MVD ADA F5 FKBP4 KIAA1958 CD74 MSH6 PITPNC1 S100Z CPN1 HDAC6 ARHGEF2 MGAT2 MSTO1 TCF12 NRGN
NPL CAP2 H2BC5 CCN4 HIBCH KLF13 RAI14 CLMN PPIC WDR1 DTNA RMST HES5 COLEC12 RAD18 USP1 SCD5 GLRB GH1 RASL10B CHST9 SLITRK6 TXN TMEM74 LRCH1
ADAMTS3 HPRT1 FAM241A RRM1 CST3 MYB CFLAR CYP2J2 RPL32 DNMT1 PTGDS PSEN1 SDC4 ADRM1 IRS1 ST14 NUCKS1 NCOA7 EPCAM EIF3C MMP11 ANK2 PMVK GTPBP2 FETUB
KLF12 STXBP1 SLC25A30 DNAJC12 FRMD4A KIF2C GAL ANXA1 ATP5MC3 YBX3 ITGB8 ANTXR1 MYCBP2 PNN RUNX1T1 TRAF5 TACC1 ANKRD10 GPR137B ATXN1 NEXN COX7B HEBP2 GRIA1 PTPRE
S1PR3 FRY DDX31 FASTKD3 ZCCHC18 TP53BP1 SGCE H2BC12L SOCS7 PDCD7 WDR74 CHID1 PAMR1 NRK FADS1 TRPM3 DRAM2 EGFLAM DGUOK FGFBP3 METTL8 NGFR HERPUD1 PCK2 ARC
MOGAT1 COX6B1 ARF4 HNRNPAB HHIP TARDBP PFN1 FLOT1 CENPU FNDC3B UTRN S100A1 LATS2 ATP6V1B2 CYP39A1 CHEK2 HK2 SPHK1 FASN TUBA1A MME DRD1 BAK1 STRA6 ITSN1
B4GALT1 FZD5 TANK LPL PRKCI ITGA1 WDHD1 PTPN3 ARID5B ADAMTS5 RRBP1 ARHGAP18 SLC41A2 PHIP CYP2B6 ABCC5 ADRA2A SLC22A7 GJB2 ERBB3 HAL NSMCE3 SRRT RPS6KA4 TAFA5
NDRG1 LPAR4 C1QTNF1 AHCYL2 FLVCR2 FNIP2 STN1 WAC MAST2 GET3 CPNE4 BOC FUT9 DENND5B FREM2 SKP2 FOSL2 TSLP CD151 DUSP14 AJUBA SSR1 NAV2 SPTLC2 CCNH
ACTR3 ARRDC2 MARCKSL1 CRYL1 SLC16A7 SON SPINK1 SLC26A2 AREG PPP1R1B PSMB7 SERPINI1 RPL5 TFAP2C RPA1 APOM NOP56 LTBR CDH3 LDHB KDM3A PTPRG PPM1B PDGFC GLB1
ETV4 SMO DDT PPM1A GNRH2 CALM1 CLCN6 ILDR2 TMEM51 TOR2A ZNRD2 MAB21L1 CTNNBIP1 PURG STAP2 CST6 NEUROG1 TMEM184B DDX54 RNF5 H4C16 RC3H2 ATP23 CYFIP2 KLHDC8A
CDH17 MAP4 RNF126 MKRN2 PDCD5 ZBED3 IGDCC3 SNX10 ATP2A1 BCR DCBLD1 YOD1 SRSF3 PWWP3B STXBP2 RIF1 GRINA TRIB2 SDCBP LMO7 GJB1 HES6 EEF1A1 PKLR RBP1
KLF10 E2F1 HADH CAMK2A HTR2C MCM4 ERN1 ADA2 PLPP1 EGF RPN2 PPAT FRZB SCPEP1 FXYD5 PSMC1 NME4 SERTAD1 VAT1 PPP2R2B HCK LRRFIP1 SULT1C2 STX3 IMPDH2
TACSTD2 ESR2 MT-CO1 SCNN1A PDCD4 BAG3 MGMT CDKN2C ARFIP1 DCN SLC7A5 HLA-F HS3ST2 RAPGEF4 NOP58 CTTN NDUFV2 CCDC69 TCF7L2 FNBP1 ARF1 PRKCH MRPS33 MYO5A ZC3H12C
PINX1 ATAD2 CLIC1 FZD1 PAPPA CDKN2D CCPG1 IMPA2 SEMA4F RUSC2 HS3ST3B1 GGNBP2 RAB11FIP2 MTFP1 FHOD3 ZFP42 SALL2 ARHGAP28 INSC ZMYND19 ITPRID2 FAM117A POFUT2 TMC6 SYT17
AMOT BNC1 GRAMD1C FABP3 PLD1 HSD17B1 ATP5F1B GPT PTGES UQCRC2 RASA1 GNE HNRNPU NR2F6 EIF4G2 SOAT1 GPSM2 CYP2C8 SERPINB9 ACO2 IFI44 HDAC5 HMGCR RPS2 BAZ1A
TF FADD TNFAIP6 MGLL CBL C2CD5 OXSR1 HNRNPK AGRN STEAP4 RAB14 ITGA3 TGFB1I1 NAP1L2 GPRC5A TSC1 DHRS2 ZEB2 DDIT4L TNNC1 CADM1 MPDU1 TMEM64 KDELR3 AMN1
DNAJC6 ITPR3 NTN1 FGG SLC7A3 PHB1 MDH1B ZNF207 ESS2 CBLN2 HAND1 PRPF39 RNF170 AFF3 THNSL1 UGT8 NDFIP2 NDFIP1 CENPV CYBRD1 FABP4 PTGR3 PLCXD2 TEX9 CSTF2T
NPY2R MPPED2 MMP3 CCNG2 SLC22A5 PLK1 KRT14 SLC25A5 IL12B FZD7 CDK7 ERBB4 ATP2B4 POU2F1 ACLY ATP1A1 DIABLO CSNK2A2 DUSP2 CALM2 SMPD1 HLA-B IGFBP2 ANK3 TIMELESS
SLC25A1 HAO2 DENND2C CRISPLD2 NPY1R HSD17B6 IFITM3 TESK1 RGS7 SFMBT2 EFNA2 NFE2L2 CYB5R2 WSCD1 STAMBP KLHL27 DHX30 B3GALNT2 SENP5 UCK1 TANC2 PYCR3 CYP24A1 GPRASP1 S100A4
SGTB LMO3 G3BP2 COL4A4 CCDC93 ESRP2 MAB21L2 ARL2BP MKRN1 GSAP SPTB FAM89A FREM1 ARHGEF4 SHMT2 TOP2B GINS1 MYH9 FGB CXADR PIK3R3 SLIT2 KAT2B MPO HSD3B2
ENPP2 HNF4A LIPA PDE4B HMGB2 AKR7A3 NT5DC2 SMARCA4 PEPD LAMB1 AZIN1 GRB14 HACL2 BRI3 ORM1 TSC22D3 MELTF DRC11 TUT4 RNF115 KIAA0408 PTPMT1 SH3GLB2 ISL1 NTAN1
NELFA MYCT1 LZTS1 UNKL TLL1 APPL1 NUDT17 KIAA0485 KRCC1 ADTRP ZBTB2 ADCYAP1R1 DIPK1A RBM34 PEX7 REXO2 SMC5 SYT13 SNRNP200 COIL PAIP2 POGLUT2 TET1 EMC9 CTPS1
SDF4 HAUS7 FIP1L1 SRSF4 SLC22A15 CENPP VGLL3 DYNC1I1 KLHL14 HSD17B8 NEGR1 NMRAL1 SWAP70 AMMECR1L CMTM8 ONECUT2 ZMYND11 ANKRD13C CCDC28B PRXL2A IGDCC4 NTNG2 RELL1 SOX8 GPRASP3
NSMCE4A

Link: http://ctdbase.org/detail.go?type=disease&acc=MESH:D000015
